Transcription factor: ZNF335 (zinc finger protein 335)
Species: Homo sapiens
Database: ChEA3 tissue library, adipose
Content: genes co-expressed with the factor in samples of this tissue

Co-expressed genes (300):
PCIF1, ZBTB48, DHX38, CLASRP, SPPL2B, MXD3, PGS1, OSBPL7, DNM2, MAU2, H2BC9, GTPBP1, JADE2, SPTBN4, FLT3LG, AKAP8L, ZNF687, BRD9, TSNARE1, PHF8, MAP3K12, KRI1, MGRN1, ANO8, RGS12,
RP11-47I22.4, SYMPK, TPRXL, H4C9, FES, CTD-3006G17.2, HRNR, RBM14-RBM4, SNORC, VWA5B2, LILRA5, MAFA, IFITM5, XXBAC-B562F10.11, PIGFP2, ANKUB1, EIF1P3, PRPF38AP2, OR4K8P, RP11-420K14.9, MYO3A, ACTBP8, HNRNPA1P4, RP11-87C12.2, ANXA2P2,
RP11-20I23.1, PLPPR3, CH17-184J24.1, ZNF80, DIP2A, RP11-480I12.9, FRG1EP, CTD-3105H18.18, RP4-791C19.1, TEKT3, GGA1, RUBCNL, FHIP1B, AHSP, LRRTM2, PTH1R, ABCC10, EPHA10, OR5BK1P, FTH1P10, STAP2, AMT, FAM193B, SEPTIN1, ZNF257,
DGKZ, IL17RA, OLR1, PRKD2, ACAP3, MYCL, PCDHB5, FOXJ2, HEXD, TRPV3, DTYMK, ZSCAN18, NBEAL2, IFT172, WWP2, KIAA1614, RPTOR, RNF25, MINK1, AP2A2, DNAJC4, PON3, TMCC2, KRT8P12, LBX2,
FHOD1, BRD7P2, ASPHD2, RGS16, SAMD5, RCOR2, TTC21A, ANKZF1, KCNMB3, ZNF99, PEX39, RP11-603J24.9, ZNF276, RTEL1-TNFRSF6B, MED15, MYO15B, AMDHD2, CCDC57, RP11-561B11.2, NOTCH1, UBE2O, FHIP2B, FLII, STON2, FBRSL1,
TSC2, SCNN1A, TOR1B, SETD1B, BLOC1S3, TAF5, XRCC3, PYCARD, ZNF580, UBE2Q2P2, TRAPPC14, CYB5R2, ANKMY1, CCAR2, MARK2, GRK6, KMT2B, MED16, NRGN, PKD1L1, CORO7, DBP, TUBGCP6, PITPNM2, DNAH1,
MAST3, EEPD1, ARHGEF1, H4C16, ESCO1, NOVA2, STK25, MAPK8IP3, CDC42P6, PPBP, FOXP4, GAK, SHANK3, DCAF15, SBK1, MROH1, SAFB, BSDC1, MAN2C1, CTNS, MAP3K11, POC5, COL4A6, GIGYF1, RHEX,
DAZAP1, EXD3, UNC13D, PSMD9, MCF2L, RPS6KA4, MAFK, INPP5E, DCHS1, PRAG1, STIL, TYK2, MIEF2, LRRC14, TNS2, MLXIP, MRPL55, ARHGAP33, AOC4P, SUFU, SOX13, VPS26C, EDC4, RHPN1, CABIN1,
COXFA4L2, RHOT2, PIM3, ZACN, CTU2, QSOX2, SIPA1, MYH9, CROCC, EIF3FP3, RFX1, RP11-154D6.2, POLM, C17orf107, EML3, CRIP2, MAP3K6, NOS3, SNRNP70, SCNN1D, DNAJC2, BCLAF3, RALGDS, RIN3, SIN3B,
EGFL7, ULK1, PHRF1, TNFRSF1B, ATP2A3, SIK3, PHACTR1, GAPDHP33, CMIP, RITA1, LAMA5, VAC14, MYBBP1A, CPSF1, RGMA, TMC6, VIPR1, DOT1L, RP11-110J1.2, AL353662.1, PPP1R13L, ADRA2B, C12orf57, ZSWIM8, NFKBID,
VSIR, ARRDC1, RP11-832N8.1, HIP1R, OGDH, EIF3LP2, RPL3P8, KB-67B5.12, GAPDHP2, SEC24C, RPL7AP64, PARP4P2, UTS2, VENTXP4, PLEKHM1P1, ZZEF1, SLC18A2, FAAP20, GNA11, FTLP3, C10orf95, TAOK2, SERPINE3, ELL, ALDH8A1,
RNF121, EME2, RP11-196I18.3, LRSAM1, ARHGAP4, FBH1, CSTL1, UPF1, ZBTB17, PIEZO1, ZMIZ2, ARMH3, TMC5, GIT1, LMBR1L, TSC22D4, TRMT2A, MKNK1, KANK3, ARID5A, NSUN6, AC255361.1, SLC49A3, CHTF18, E4F1
